Organism: Homo sapiens
Source: Harmonizome dataset GO Biological Process Annotations 2023
Set type: biological process
Association: gene-biological process associations from curated gene annotations
Measurement: association by literature curation

Genes (8):
PRDM15, SFRP2, MLLT3, CDK2AP2, SMYD5, EVI2B, ESRRB, NCOA3

Set: regulation of stem cell division
Any process that modulates the frequency, rate or extent of stem cell division. (Gene Ontology, GO_2000035)
Link: http://amigo.geneontology.org/amigo/term/GO_2000035
